Endothelial cells, Salivary gland
Mus musculus, singleCellBase

Papers: Generation of a Single-Cell RNAseq Atlas of Murine Salivary Gland Development
Tissue: Salivary gland

Markers, PMID 33305192 (1):
- Pecam1 (platelet/endothelial cell adhesion molecule 1)
